Organism: Candidozyma auris
Source: Gene Ontology annotations
Aspect: biological process
Evidence codes: IEA electronic annotation

Genes annotated directly: acts upstream of or within, IEA (4):
B9J08_001912, B9J08_003018, B9J08_003745, B9J08_005220

GO term: tRNA wobble base 5-methoxycarbonylmethyl-2-thiouridinylation
The process whereby a wobble base uridine residue in a tRNA is modified to 5-methoxycarbonylmethyl-2-thiouridine.
Identifier: GO:0002926
Synonyms: mcm5 modification; mcm5s2U34 biosynthesis; tRNA wobble base 5-methoxycarbonylmethyl-2-thiouridine biosynthesis
Parent terms: is a tRNA wobble uridine modification
